Set: PMC2896697-425939.f1.xls-UP-hsa-mir-324
Species: Homo sapiens
Database: Enrichr library Rummagene signatures
Study: PMC2896697
Set type: gene sets mined from supplementary tables of open-access papers
Resource: https://rummagene.com/

Labelled up (269):
AKT2, TRAF4, YIPF2, TSEN54, ABL2, YTHDC1, SMAD2, TMCC1, KIF21B, SLC23A2, KLC2, ALDH1A2, PAFAH1B1, GGA2, FBXW2, MEX3A, EFNA3, GGT7, IER5, ABRAXAS2, VDAC1, MAN2A2, RIMS4, MOCS1, NAT9,
SCML4, CUEDC2, PLEKHM2, ATP11A, SREBF2, SCN1B, TMEM229B, MAP1A, SHPK, RBFOX2, ZBTB7B, DYNC1LI2, GNB1, CUL5, RPA2, MTCH2, SUDS3, NFAT5, RGL2, CNOT2, ST7L, KCTD20, BMPR1B, GATAD2B, ARF3,
TET3, PCYT1B, OAF, OLA1, CREBZF, GET3, RNF44, ACVR1C, ZC3H4, NUP58, CAVIN1, MTHFR, OTUB1, SAP18, LMX1A, CHIC1, PPP1R18, GJC1, SCAMP5, CDS2, ADRA1B, NCS1, OSBPL7, PAPLN, GON4L,
KMT2C, DPY19L1, ANKRD13C, FAM131A, ARHGEF6, ERI3, NKIRAS2, AMER1, PAGR1, C2CD2L, CERK, SEMA4G, VDR, PRKCG, GCH1, FYTTD1, ATXN7L3, ZNF532, LIF, RNF169, SOX1, LINGO1, DCAF11, DAG1, MED29,
SMARCD1, PLPPR2, RAB11FIP4, MYH10, AKT1S1, VPS37D, SSH2, FZD4, PCDH19, KCNIP2, ADAMTS5, CSMD2, NSMF, ZBTB47, ZHX3, GNAI2, B4GALNT1, PLEKHA6, BCL3, MRTFA, CELSR2, POLDIP3, STAG2, ZFP36, RBMS3,
HPCAL4, ZNF512B, SP1, NIPBL, BRWD1, RAB5B, CLCN4, HMGB3, KLF3, SRF, HIVEP1, DNAJC18, BAZ2A, OTP, UBTF, ZFHX3, ACTN4, PRRC2B, ATP8B4, SLC11A1, MDGA1, SORCS3, ESRRG, CACUL1, AUP1,
GRIK3, MINK1, YOD1, ATOSB, PELI2, SHANK2, TAFA2, PSME3, LSM12, AK2, FAM131B, FUBP1, ANKRD54, EPHB4, RAN, TLN2, KDM6B, KIRREL1, SUMF1, ITGA3, ELAVL1, AJAP1, AQP1, CNNM1, MTMR3,
PXN, BRD2, TRPS1, FAM120C, CCM2L, PYGO2, TMEM135, AGAP2, MGAT3, ZNRF1, RXRB, ZC3H7B, SLC25A27, RASL10B, DCX, HEATR6, FKBP8, GAN, PRDM2, MTNR1B, ZNF385A, ECEL1, CTDSP1, RGS14, ABCA1,
DAGLA, NEURL1, TSC22D3, GPR107, BASP1, DPYSL3, ACVR2B, HBP1, EYA4, SZRD1, GDE1, KLF12, MAZ, KCNH3, ELMOD3, PTPRD, PBX2, PARM1, LDLRAD4, PIK3R1, GSE1, RUNX1, ZFX, NALF2, LMOD1,
NAA50, SEC22B, TENM4, IGF2BP1, CALN1, EP300, TET2, WASF2, TAOK2, POU6F1, SH3TC2, AP1G1, SOX11, MEF2D, FIBCD1, RIMBP2, FOXO1, UBL4A, SYT12, PSD, ATOH8, PHC2, SH2B1, STIP1, KDM2A,
PHLDA1, CASQ1, IGF2, PHC1, SP7, CAD, YY1AP1, KLF6, FBXO11, GDF6, FURIN, CARM1, LRRC4, MAFB, WDTC1, HELZ, OTUD4, COPS7B, NDFIP1
